GO term: cytoplasmic microtubule organization
Species: Xenopus laevis
Database: Gene Ontology annotations
Description: A process that is carried out at the cellular level which results in the assembly, arrangement of constituent parts, or disassembly of structures formed of microtubules and associated proteins in the cytoplasm of a cell.
Identifier: GO:0031122
Synonyms: cytoplasmic microtubule organisation
Parent terms: is a microtubule cytoskeleton organization; is a supramolecular fiber organization
Child terms with annotated genes: cytoplasmic microtubule depolymerization (1)
Aspect: biological process
Evidence codes: IEA electronic annotation; ISS sequence or structural similarity

Genes annotated directly (1):
- dctn1.L (dynactin subunit 1 L homeolog): acts upstream of or within, ISS

Genes annotated directly: acts upstream of or within, IEA (8):
cep126.L, hook1.L, hook1.S, hook2.L, hook3.L, hook3.S, tubg1.L, tubg1.S

Further genes annotated to more specific terms (1):
- kif19.S (kinesin family member 19 S homeolog)
